Organism: Homo sapiens
Source: ChEA3 tissue library, osteoblast
Content: genes co-expressed with the factor in samples of this tissue

Co-expressed genes (300):
MTMR10, LINGO1, COL11A1, SIAH2, EPS8, DAAM2, ALDH1L2, IL17D, BUD13P1, SEC63, GOLPH3, PABIR1, PPIC, PCDHB5, GPX8, CORIN, CPQ, SCRG1, HEATR5A, PTPRA, TMEM168, CERS6, CUEDC1, ALPL, LEPROT,
RFTN1, CLEC3B, AHCYL1, GPM6B, COG5, NEDD9, LAMA2, PRR16, BAG2, CILP2, COL8A1, ARHGAP6, EFNB2, PCDHGA3, ATF7, FOXN3, COL1A1, EIF4G3, TP53I11, STIM1, DPY19L3, MAP3K7, TSC22D3, TCF7L2, HGSNAT,
MEOX2, CPEB3, TEKT3, RP11-293D9.2, COL3A1, ROCK1, PDGFD, ZFAND3, NPY2R, COPZ2, PRRG1, RP11-1277A3.2, PLAC9, FOXO1, COL21A1, RAB23, RHBDD1, ZBED3, ZNF575, KCNT2, LMBRD1, JDP2, ECM2, NCK1, METAP1D,
FAM220A, UTP14C, HSPB6, WASL, PCDHGB6, FAM8A1, RBMXP4, FERMT2, TMEM47, SLCO6A1, SLC6A9, TRAM1, ZC3H7A, PIK3CA, OPN3, CDC42BPA, YAP1, HTRA1, MAP2K5, ARHGEF10, DSC2, ARMC2, NEBL, OR10AB1P, ZHX3,
TBL1X, RAP1B, STON1, SCARA5, RNF150, TCF7L1, SLC2A9, SLC16A12, ZNF449, RP11-475C16.1, GSK3B, MCU, DLG3, NDFIP1, IMPACT, ENDOD1, WIPF1, TTPAL, MSRB3, TRIQK, SPARC, TSPAN18, UBE2H, JRKL, PRKD1,
SUSD6, RXFP2, MFAP4, ELOVL5, DIXDC1, LRRC8D, ARMCX2, PRDM2, DSC3, MAML2, PDCD4, MPHOSPH8, GUCY1A2, RBM46, PLAG1, CCDC170, FAM131B, PIWIL4, FMO1, EHD2, EXTL2P1, RP11-430A19.2, CDH20, ZMYND11, VSNL1,
ANGPTL7, RAD51AP2, CHRDL2, PXDN, IGFBP2, CYP4F27P, WASF1, PPIAP25, ZSCAN21, FBXL7, ZNF25, CAMKK2, HERPUD2, RERG, PJA1, SIDT2, HSPG2, CCDC192, RPL7AP31, WASF3, RP11-535I24.2, CIDEC, TMEM196, PRKAB2, TPD52L1,
MGP, NCBP2L, PDE4A, KDM1B, MTARC2, SSTR5, TSHR, SCUBE2, HERPUD1, XPR1, HMGB1P11, ARMCX3, ARHGAP26, MKX, AC226119.4, RAMP1, TRMT13, ACKR1, PTPRM, TSPAN8, ARHGAP5, RP11-350D17.3, SKI, SLC7A10, TTLL1,
SGCE, PAPSS1, STX6, TTC23, PIAS1, RP11-153M7.1, RPS6KA2, ADARB1, PPM1L, KLHDC1, RARRES2P2, KBTBD7, MTND5P32, FRG1JP, RP1-309K20.6, RP11-730A19.9, ZCCHC24, ATAD1, THRB, MARVELD1, TJP1, LATS2, RP3-435K13.1, IL3RA, RAB2A,
CCND3P1, OS9, AMZ2P1, SPECC1L, GSTA4, SOX6, PTX3, CDR2, ARB2A, FMO4, SLC10A7, C6, CFH, IL26, CUX1, XPOT, TBC1D2B, GCLC, MYOM1, ZNF532, FEZ2, C1orf162, KLF9, CADM3, HAPLN3,
TSPAN3, KAZN, QKI, ERP44, KRT223P, MMGT1, FAM114A1, BMP1, STX2, ANGPT1, NR2F1, BTBD8, ARHGEF7, CTDSPL, ZNF362, PCDHB10, FSTL1, OSBPL1A, KLHL20, PPP3CB, KLHL5, HMGB1P41, RP11-12M9.3, MRPS21P3, SOS1,
PTPN21, ADRA2A, FABP4, CTIF, SRSF8, RNF217, PRKAG2, AC008155.2, NFE2L2, ARL6IP5, CTC-490E21.12, MYL3, PDGFRL, CMTM8, AK2P2, MMP7, ALDH1A2, PLCB1, KLHL27, CLCC1, COL5A2, RP11-795F19.5, TIMP4, SASH1, MMP13

Transcription factor: JAZF1 (JAZF zinc finger 1)
